abolished mitophagy during nitrogen starvation
Schizosaccharomyces pombe, PomBase single-locus phenotype annotations

A cellular process phenotype in which mitophagy, i.e. autophagic degradation of the mitochondria, does not occur when the cell is subject to nitrogen starvation.

Identifier: FYPO:0007594
Synonyms: abolished autophagy of mitochondrion during nitrogen depletion; abolished autophagy of mitochondrion during nitrogen deprivation; abolished autophagy of mitochondrion during nitrogen starvation; autophagy of mitochondrion abolished during nitrogen starvation
Parent terms: is a abolished mitophagy; is a abnormal mitophagy during nitrogen starvation

Genes whose perturbation gives this phenotype (2):
- atg43 (mitophagy receptor Atg43): atg43-deltaC60 (partial_amino_acid_deletion, Not assayed or wild type, Western blot assay) PMID:33138913; atg43-deltaAIM (amino_acid_mutation, Not assayed or wild type, Western blot assay) PMID:33138913; atg43delta (deletion, Western blot assay) PMID:33138913; 2 more
- atg44 (mitofissin Atg44): atg44delta (deletion, Western blot assay) PMID:37192628
